Organism: Sus scrofa
Source: Gene Ontology annotations
Aspect: biological process
Evidence codes: IBA biological aspect of ancestor; IEA electronic annotation

Genes annotated directly (2):
- INTS10 (integrator complex subunit 10): involved in, IEA; IBA
- INTS11 (integrator complex subunit 11): involved in, IBA; IEA

Genes annotated directly: involved in, IEA (14):
- A0A287AR38
- FTO (FTO alpha-ketoglutarate dependent dioxygenase)
- INTS1 (integrator complex subunit 1)
- INTS12 (integrator complex subunit 12)
- INTS13 (integrator complex subunit 13)
- INTS14 (integrator complex subunit 14)
- INTS2 (integrator complex subunit 2)
- INTS3 (integrator complex subunit 3)
- INTS5 (integrator complex subunit 5)
- INTS6 (integrator complex subunit 6)
- INTS7 (integrator complex subunit 7)
- INTS8 (integrator complex subunit 8)
- INTS9 (integrator complex subunit 9)
- TUT1 (terminal uridylyl transferase 1, U6 snRNA-specific)

Further genes annotated to more specific terms (19):
TOE1 EXOSC4 BAZ2B A0A287B0N5 NHP2 EXOSC9 EXOSC8 INTS6L METTL16 EXOSC7 METTL4 EXOSC2 LARP7 USB1 EXOSC3 EXOSC6 DKC1 INTS4 NOP10

GO term: snRNA processing
Any process involved in the conversion of a primary small nuclear RNA (snRNA) transcript into a mature snRNA molecule. The primary function of snRNAs is processing pre-messenger RNA in the nucleus. They have also been shown to aid in the regulation of transcription factors (7SK RNA) or RNA polymerase II (B2 RNA), and maintaining the telomeres.
Identifier: GO:0016180
Synonyms: snRNA maturation; snRNA production
Parent terms: is a RNA processing; is a snRNA metabolic process
Child terms with annotated genes: snRNA 3'-end processing (23); snRNA modification (7)
